Gene set: TG(24:0/20:1(11Z)/18:1(11Z))
Species: Homo sapiens
Database: Harmonizome dataset HMDB Metabolites of Enzymes
Link: http://www.hmdb.ca/metabolites/HMDB47272
Set type: metabolite
Association: protein-metabolite associations by manual literature curation
Measurement: association by literature curation

Genes (34):
CD36, LIPA, PNLIP, MGLL, PNPLA4, APOE, APOA4, CETP, APOA1, CPT1B, DGAT2, LIPE, LIPC, CPT2, CEL, SLC27A1, LIPF, LIPG, APOC3, APOA5, DGAT1, PNPLA3, PNLIPRP2, P4HB, MTTP,
MOGAT1, LPL, PNLIPRP1, MOGAT2, MOGAT3, APOB, PLB1, CES1, CPT1A
